Curated Gene Ontology annotations of one organism
Evidence codes: ISS sequence or structural similarity

GTPase activity (molecular function, GO:0003924)
- RAS (Transforming protein p29): enables, ISS

Organism: Rasheed rat sarcoma virus
